# Corneal degenerations

Organism: Homo sapiens
Source: Enrichr library PheWeb 2019
Set type: genes mapped to variants associated with a trait
Resource: http://pheweb.sph.umich.edu/

Genes (12):
CDHR3, EPAS1, FOXP4, KCNJ3, KIAA0753, MECOM, NAV2, RBFOX1, SUMF1, TLR2, TPO, WNT5B
